# regulation of plasma membrane sterol distribution

Organism: Sus scrofa
Source: Gene Ontology annotations
Aspect: biological process
Evidence codes: IEA electronic annotation

Any process that modulates the proportions or spatial arrangement of sterols in the plasma membrane.

Genes annotated directly (1):
- ARV1 (ARV1 homolog, fatty acid homeostasis modulator): involved in, IEA

Identifier: GO:0097036
Parent terms: is a plasma membrane organization; is a regulation of membrane lipid distribution
